Organism: Homo sapiens
Source: ChEA3 tissue library, lung
Content: genes co-expressed with the factor in samples of this tissue

Co-expressed genes (300):
HAND2, PFN1P8, AC243587.1, HMGN2P5, CCL27, PFN1P3, RNF2P1, RP11-690I21.3, AC027682.1, RP11-505K9.4, OR5BA1P, BCRP1, AC055876.1, RP11-508N22.9, HOXA6, RP11-303G3.6, BMS1P7, FXYD6-FXYD2, DEFB109B, MED28P8, RP11-84A14.6, SNX18P26, XX-FW81066F1.2, RP11-848G14.2, CSPG4P5,
CYP4A26P, GPR79P, CLDN34, NUP210P3, RP11-741G21.1, MRPL35P3, RP11-672F9.1, RP11-402G3.5, RP11-131M6.1, OR5BK1P, RP11-586K12.13, TRIM26BP, AC009120.3, AC213203.1, AC131097.4, RP13-210D15.4, RP11-481L19.3, RP11-346J10.2, OR6U2P, CTC-312O10.2, TDH, ULK4P3, LGALS9DP, ULK4P1, RP11-481L19.2,
BMS1P21, OR7E101P, GPAA1P1, RP11-266K4.1, HCG22, GOLGA8M, GRIFIN, AC073464.7, RP11-403I13.4, RP11-613H2.1, FAM25BP, AC007272.3, OR8T1P, RP11-182J1.14, NIPA2P1, AC010642.2, RP13-228J13.10, RP11-727A23.8, OR10AB1P, CDRT15, CTD-2285G11.1, BP-2171C21.2, C14orf180, PLGLA, OR5E1P,
PTP4A1P6, RP3-511B24.5, OR2A42, OR52H2P, AC005779.2, RP5-937E21.8, KRT18P60, RP11-15B24.3, FAM74A3, ENPP7P7, REG3G, SPINK7, RPL23AP34, RP11-100G15.12, IFITM4P, RP11-403I13.9, FAM238A, CTC-250P20.2, AC004381.8, COX7BP2, RP1-172H20.4, OR5BT1P, AC018804.6, PFN1P4, RP11-551L14.8,
RP11-506K19.1, RP13-210D15.9, SMIM10L2B, OR52V1P, PCBP2, RP11-752G15.4, BMS1P3, RP11-1281K21.2, AC023908.1, OR6E1P, YTHDF3, FAM25A, ENPP7P5, AQP2, AL450992.6, RHOXF1P1, ULK4P2, ENHO, TSSK2, RP11-644F5.15, RNF186, AGAP13P, RP11-477J21.2, CCDC196, RP11-192N10.2,
RP11-382B18.5, OOSP1, ACSM5P1, GS1-124K5.8, RP11-343C2.9, ETDB, TUBA3E, RP11-166N6.3, PGBD4P3, FOXS1, PDE4DIPP4, FAM151A, RP11-1280N14.3, PDZK1P1, GPR146, AC093063.2, MYH7, OR2A1, RP11-23J9.7, PCBP2P1, RP11-113C12.4, SIGLEC22P, OR56B4, AC114737.3, RP13-644M16.4,
RP11-123K3.4, RP11-404P21.9, AC090774.2, RP11-343C2.7, KRT8P47, RP11-274B21.13, PFN1P6, CH17-478G19.2, AC007283.4, AC073135.8, CICP6, RP11-392E22.5, RP11-403P17.5, ZNF512, LY6L, UGT2B10, RP11-605P22.1, PLGLB2, WASHC2FP, RP11-157L3.6, RP5-1173I20.1, SPATA20P1, RP11-368M16.7, RP11-645C24.4, RP11-369J21.13,
RP11-402G3.3, ADAM21, RP11-250H24.2, ANKRD62P1, PGAM2, RP11-231C14.6, C5orf67, RP11-106M3.2, ENPP7P4, PPP1R2P4, CYP2G1P, DPPA2P4, RP11-141C7.2, PPP1R9B, RP11-23J9.6, TSSK1B, SMURF2P1, ALX3, LINC02881, CTD-2649C14.1, DEFB109A, RP11-576N17.3, RSU1P3, RP11-795F19.5, RP11-322N21.2,
RP11-702H23.2, CDRT15P1, HMGN2P28, DFFBP1, KRTAP5-2, TRGV1, RP11-686G8.1, RP11-1305N21.3, TUBA1B, RP11-986G18.3, RP11-346M5.1, RP4-665N4.4, CSPG4P13, IGHE, DPYS, CTD-2313N18.7, VENTXP6, ACKR5, ZNF705A, MBL3P, BTNL10P, RPS21P4, AC018735.1, PTCHD3P1, RP11-522B15.6,
CYP4F25P, BEND3P3, RP11-27I1.4, RPL23AP51, DEFB109D, RBBP4P2, REP15, TUBA3D, AP005242.1, CLCP1, RP11-340E6.1, LAP3, DPPA2P3, CR848007.2, RP11-50E11.2, POLDIP2, RP11-723O4.3, AL365273.1, FAM86FP, MRPS6P2, RP11-440I14.4, UBE2Q2P11, AC005041.11, CSNK2A3, IRF5P1,
AC007389.1, HMGN2P38, HOXA9, TMED6, HSD3BP5, SVIL2P, RAB28P5, ST3GAL1P1, AC005822.1, BMS1P4, GKN3P, RP11-322E11.6, IMPA1P1, VPS11, SAPCD1, RP11-184J23.2, RP11-213G2.1, CADM3, RP11-74M13.5, LA16C-60H5.7, TNNI3K, PPIEL, RP4-614O4.11, AGAP10P, RP11-342A23.1,
CTD-2574D22.6, OR56A7P, GCSHP3, ENPP7P14, HCG27, CH17-385C13.2, ACMSD, CTD-2547E10.6, HMGN2P35, AC144568.4, RPSAP41, RP11-211N8.3, MEI4, RP11-474N8.9, RP11-248C1.3, RP11-192I24.1, RNASE2, OR2A4, SULT1A3, UGT2B17, RP11-553K23.2, SLC38A3, CCDC150P1, OR2C3, RP13-33H18.1

Transcription factor: HOXA7 (homeobox A7)
